mitochondrial membrane organization
Homo sapiens, miEAA, miRPathDB GO Biological process mature

microRNAs (18):
hsa-miR-125a-5p hsa-miR-125b-5p hsa-miR-148a-3p hsa-miR-16-5p hsa-miR-193a-3p hsa-miR-200c-3p hsa-miR-26a-5p hsa-miR-27a-3p hsa-miR-27b-3p hsa-miR-29a-3p hsa-miR-29b-3p hsa-miR-30a-5p hsa-miR-33b-5p hsa-miR-34a-5p hsa-miR-34c-5p hsa-miR-550a-3p hsa-miR-877-3p hsa-miR-92a-3p
